Set: PMC7902901-Table 12.xlsx-ATF3-Unnamed 7 ATF3
Species: Homo sapiens
Database: Enrichr library Rummagene transcription factors
Study: PMC7902901
Set type: gene sets mined from supplementary tables of open-access papers
Resource: https://rummagene.com/

Genes (316):
ABLIM3, ACER3, ADAM28, ADRA2A, AFF1, AIM2, AK4, AK4P3, AKR1B1, ANKRD22, ANKZF1, ANO2, ANO6, AOC3, APOL6, ARG2, ARHGAP6, ARHGEF19, ASAP2, ASPHD2, ATAT1, ATF3, BATF2, BCL11A, BCL7A,
BHLHE41, BSN, C1QTNF6, C2, CA11, CALCOCO2, CALD1, CAMK2N1, CAPN11, CARM1, CASP4, CASP5, CASP7, CASZ1, CAV2, CCDC146, CCRL2, CD19, CD274, CD36, CD72, CD79A, CD9, CDKN1A, CEACAM1,
CEACAM5, CEACAM6, CEACAM7, CEP164, CEP250, CHAD, CIRBP, CLU, COBL, COBLL1, COL13A1, COL4A4, COL7A1, COQ10A, CREB3L4, CREG1, CROCC, CRY2, CSNK1E, CTDSPL, CTSA, CTTNBP2, CXCL5, CXCL6, CXXC5,
DAPP1, DCAF4, DCAF4L1, DCAF4L2, DCAF6, DDX51, DDX55, DDX60, DFFA, DMXL2, DNALI1, DNASE1L3, DNM3, DOCK4, DRAM1, DRC8, DSC2, DTX3L, DUSP3, EBF1, EGF, EIF4E3, ENDOD1, EPSTI1, ETFA,
F13A1, FADS1, FADS3, FAM167A, FANCE, FBXO6, FBXO9, FCER2, FCRLA, FGFBP3, FGL2, FLVCR2, FUT4, GADD45B, GADD45G, GARIN5A, GARRE1, GCH1, GEMIN6, GGA2, GIGYF1, GLS2, GNG11, GPATCH4, GPD2,
GPX1, GRB7, GUK1, HIP1R, HS3ST1, HTR3A, ICAM1, ID3, IDO1, IFI35, IFIT3, IFT172, IL15, IL15RA, IL24, IL27, ILDR1, ILK, IMPDH2, IRF1, ITGB5, JAK2, KCNJ2, KLHDC7B, KREMEN1,
LACTB, LAP3, LCP2, LDLR, LIMK1, LIPM, LMNB1, LPCAT2, LRP12, LRRC14, LTBP1, LYPD5, LYRM1, LYSMD2, MAPRE1, MAX, MC1R, MED12L, MGLL, MICAL3, MITF, MMP1, MMP11, MS4A1, MTHFD2,
MXRA8, MYO1D, N4BP3, NAB2, NAPSA, NCKAP1, NLRC5, NPC2, NTAN1, NUB1, NUCB1, NXPH4, OSBPL10, P2RX7, P2RY14, PARD3, PARM1, PARP14, PARP9, PC, PCDH9, PCSK6, PDCD1LG2, PDE3A, PEAR1,
PF4, PF4V1, PIK3C2B, PIM1, PLA2G2D, PLEK, PLEKHG5, PLOD2, PLSCR1, PLXNB3, POLB, POLR3B, POU2AF1, POU5F1, POU5F1B, PPARGC1B, PPM1J, PRDM1, PRDX6, PRKAR2B, PRKG1, PRLR, PROC, PRR11, PRRG4,
PSG1, PSG3, PSG4, PSG6, PSG7, PSG8, PSG9, PSME2, PSTPIP2, PTGS1, PTK2, RAB20, RAB27B, RAB4A, RAMP3, RASD1, RCN1, RDH11, RHAG, RHBDF2, RIPK2, RNF216, RRS1, RSU1, SAMD14,
SCD, SDC2, SDC3, SDC4, SDR16C5, SECTM1, SELP, SENP3, SERPINE1, SERPINF1, SERPING1, SESTD1, SH3BGRL2, SH3RF1, SIN3B, SLC17A9, SLC20A1, SLC26A8, SMTNL1, SNX20, SNX22, SOCS1, SPG7, SPSB4, SRBD1,
STON2, SUCNR1, SUPV3L1, SURF6, SUSD1, SYN3, SYTL4, TAMALIN, TBX6, TCN2, TEAD2, TFPI, TGIF1, TJP2, TMEM51, TNFAIP6, TNFSF4, TNR, TPM1, TPM4, TPTEP2-CSNK1E, TRAFD1, TSC22D1, TTC9, TUBB1,
UBE2L6, UBTF, VAMP2, VCL, VRK2, VSIG10, WASF3, WFS1, WNT3, WSB2, XRN1, ZNF3, ZNF324, ZNF324B, ZNF395, ZSCAN2
